MP_ABSENT_INNER_EAR
Mus musculus, MSigDB 2026.2.Mm, Mammalian Phenotype Ontology

absence of all components of the labyrinth, including the semicircular canals, vestibule and cochlea

Exact source: MP:0006285

Members (5):
- Chrd (chordin)
- Foxi3 (forkhead box I3)
- Tbx1 (T-box 1)
- Six1 (sine oculis-related homeobox 1)
- Eya1 (EYA transcriptional coactivator and phosphatase 1)
